Organism: Homo sapiens
Source: Enrichr library CellMarker 2024
Set type: marker genes of a cell type
Resource: http://bio-bigdata.hrbmu.edu.cn/CellMarker/

Genes (10):
- CCR7 (C-C motif chemokine receptor 7)
- CD3D (CD3 delta subunit of T-cell receptor complex)
- CD4 (CD4 molecule)
- CD44 (CD44 molecule (IN blood group))
- CD8A (CD8 subunit alpha)
- EOMES (eomesodermin)
- IL7R (interleukin 7 receptor)
- KLRB1 (killer cell lectin like receptor B1)
- RUNX2 (RUNX family transcription factor 2)
- SELL (selectin L)

Gene list: Memory T Cell Blood Human
